Organism: Macaca mulatta
Source: Gene Ontology annotations
Aspect: cellular component
Evidence codes: IBA biological aspect of ancestor; IEA electronic annotation

Genes annotated directly (3):
- CACNG6: part of, IBA; IEA
- CACNA2D1: part of, IBA; IEA
- CACNG1: part of, IBA

Genes annotated directly: part of, IEA (5):
CACNA1C, CACNA1D, CACNB2, CACNB3, CACNG7

GO term: L-type voltage-gated calcium channel complex
A type of voltage-dependent calcium channel responsible for excitation-contraction coupling of skeletal, smooth, and cardiac muscle. 'L' stands for 'long-lasting' referring to the length of activation.
Identifier: GO:1990454
Parent terms: is a voltage-gated calcium channel complex; part of T-tubule
